cell death
Danio rerio, ZFIN single-gene phenotypes, by affected structure or process

Any biological process that results in permanent cessation of all vital functions of a cell. A cell should be considered dead when any one of the following molecular or morphological criteria is met: (1) the cell has lost the integrity of its plasma membrane; (2) the cell, including its nucleus, has undergone complete fragmentation into discrete bodies (frequently referred to as apoptotic bodies). The cell corpse (or its fragments) may be engulfed by an adjacent cell in vivo, but engulfment of whole cells should not be considered a strict criteria to define cell death as, under some circumstances, live engulfed cells can be released from phagosomes (see PMID:18045538).

Identifier: GO:0008219
Parent terms: is a cellular process
Child terms with annotated genes: programmed cell death (203)
Aspect: biological process

Genes whose perturbation gives this phenotype (55):
- alox5ap (arachidonate 5-lipoxygenase activating protein): (increased occurrence) WT + MO1-alox5ap + MO2-alox5ap ZDB-PUB-090429-4
- apex1 (apurinic/apyrimidinic endodeoxyribonuclease 1): (increased occurrence) WT + MO4-apex1 ZDB-PUB-060921-7; (increased occurrence) twu34Tg + MO4-apex1 ZDB-PUB-060921-7
- appa (amyloid beta precursor protein a): (increased occurrence) AB + MO2-appa ZDB-PUB-121220-23
- appb (amyloid beta precursor protein b): (increased occurrence) AB + MO4-appb ZDB-PUB-121220-23
- aurka (aurora kinase A): (increased occurrence) WT + MO1-aurka ZDB-PUB-130204-4; (increased occurrence) snu1Tg + MO1-aurka ZDB-PUB-130204-4
- cables1 (Cdk5 and Abl enzyme substrate 1): (increased occurrence) AB/TU + MO1-cables1 ZDB-PUB-110103-18
- cdh4 (cadherin 4, type 1, R-cadherin (retinal)): (increased occurrence) WT + MO1-cdh4 ZDB-PUB-070212-33
- cdt1 (chromatin licensing and DNA replication factor 1): (increased process quality) WT + MO1-cdt1 ZDB-PUB-121102-7
- cep55l (centrosomal protein 55 like): (increased process quality) cep55l<uy25/uy25> ZDB-PUB-190801-24
- chaf1b (chromatin assembly factor 1, subunit B): (increased occurrence) chaf1b<nt2/nt2> ZDB-PUB-140513-284
- chrd (chordin): (increased occurrence) chrd<tt250/tt250> ZDB-PUB-970210-8
- clint1a (clathrin interactor 1a): (increased rate) clint1a<hi1520Tg/hi1520Tg> (AB) ZDB-PUB-090706-18
- cnbpa (CCHC-type zinc finger, nucleic acid binding protein a): (increased occurrence) WT + MO2-cnbpa ZDB-PUB-111027-14
- dry: (increased occurrence) dry<a64/a64> ZDB-PUB-070409-22
- duox (dual oxidase): (increased occurrence) AB + MO1-duox ZDB-PUB-090616-23; (increased occurrence) AB + MO2-duox ZDB-PUB-090616-23
- fbl (fibrillarin rRNA 2'-O-methyltransferase): (increased occurrence) fbl<hi2581Tg/hi2581Tg> ZDB-PUB-180227-2
- fbxo5 (F-box protein 5): (increased process quality) WT + MO4-fbxo5 ZDB-PUB-121102-7
- glrx2 (glutaredoxin 2): (increased process quality) WT + MO1-glrx2 ZDB-PUB-140620-7
- hexb (hexosaminidase subunit beta): (increased occurrence) WT + MO1-hexb + MO2-hexb ZDB-PUB-090429-4
- irx1a (iroquois homeobox 1a): (increased rate) WT + MO2-irx1a ZDB-PUB-060210-6; (increased rate) WT + MO3-irx1a ZDB-PUB-060210-6
- kdm5c (lysine demethylase 5C): (increased occurrence) IND + MO1-kdm5c ZDB-PUB-100309-10
- klf6a (KLF transcription factor 6a): (increased occurrence) WT + MO3-klf6a ZDB-PUB-100504-13
- lin9 (lin-9 DREAM MuvB core complex component): (increased occurrence) AB/TU + MO1-lin9 ZDB-PUB-090318-10; (increased occurrence) AB/TU + MO2-lin9 ZDB-PUB-090318-10
- lpar6a (lysophosphatidic acid receptor 6a): (increased occurrence) WT + MO1-lpar6a + MO2-lpar6a ZDB-PUB-090429-4
- lzic (leucine zipper and CTNNBIP1 domain containing): (increased occurrence) WIK/AB + MO2-lzic ZDB-PUB-050607-10; (increased occurrence) WIK/AB + MO1-lzic ZDB-PUB-050607-10
- marchf8 (membrane-associated ring finger (C3HC4) 8): (increased process quality) WT + MO1-marchf8 ZDB-PUB-140513-105
- mib1 (MIB E3 ubiquitin protein ligase 1): (increased occurrence) mib1<hi904Tg> ZDB-PUB-101115-11
- nanog (nanog homeobox): (increased occurrence) nanog<m1435> ZDB-PUB-171204-8
- npc1 (Niemann-Pick disease, type C1): (increased occurrence) WT + MO1-npc1 ZDB-PUB-110602-8
- nup93 (nucleoporin 93): (increased occurrence) nup93<hi4Tg/hi4Tg> ZDB-PUB-970207-3
- p2rx3a (purinergic receptor P2X, ligand-gated ion channel, 3a): (increased occurrence) WT + MO1-p2rx3a ZDB-PUB-090622-4
- pald1a (phosphatase domain containing paladin 1a): (increased occurrence) WT + MO1-pald1a + MO2-pald1a ZDB-PUB-090429-4
- pard3ab (par-3 family cell polarity regulator alpha, b): (increased occurrence) AB + MO1-pard3ab ZDB-PUB-040325-1
- parla (presenilin associated, rhomboid-like a): (increased occurrence) WT + MO1-parla ZDB-PUB-120418-1
- parlb (presenilin associated, rhomboid-like b): (increased occurrence) WT + MO1-parlb ZDB-PUB-120418-1
- pknox1.1 (pbx/knotted 1 homeobox 1.1): (increased occurrence) WT + MO2-pknox1.1 ZDB-PUB-040109-2; (increased occurrence) WT + MO1-pknox1.1 ZDB-PUB-040109-2
- plpp1b (phospholipid phosphatase 1b): (increased occurrence) WT + MO1-plpp1b + MO2-plpp1b ZDB-PUB-090429-4
- plt: (increased occurrence) plt<tb216/tb216> ZDB-PUB-970210-5
- ppp1cc (protein phosphatase 1, catalytic subunit, gamma isozyme): (increased occurrence) WT + MO1-ppp1cc + MO2-ppp1cc ZDB-PUB-090429-4
- prnpb (prion protein b): (increased occurrence) AB + MO1-prnpb ZDB-PUB-121220-23
- rab11a (RAB11a, member RAS oncogene family): (increased occurrence) WT + MO1-rab11a + MO2-rab11a ZDB-PUB-090429-4
- rab5c (RAB5C, member RAS oncogene family): (increased occurrence) WT + MO2-rab5c + MO3-rab5c ZDB-PUB-090429-4
- racgap1 (Rac GTPase activating protein 1): (increased occurrence) racgap1<ta52a/ta52a> ZDB-PUB-970210-5
- rack1 (receptor for activated C kinase 1): (increased occurrence) WT + MO1-rack1 + MO2-rack1 ZDB-PUB-090429-4
- rad21a (RAD21 cohesin complex component a): (increased occurrence) rad21a<nz171/nz171> (AB) ZDB-PUB-070629-1
- rbp4l (retinol binding protein 4, like): (increased occurrence) WT + MO1-rbp4l ZDB-PUB-090921-8
- rnaset2 (ribonuclease T2): (increased frequency) rnaset2<umc4/umc4> ZDB-PUB-110110-15
- rnf11b (ring finger protein 11b): (increased occurrence) WT + MO11-tp53 + MO1-rnf11b ZDB-PUB-120529-6
- rx1 (retinal homeobox gene 1): (increased occurrence) WT + MO2-rx1 + MO3-rx1 ZDB-PUB-090217-31
- rx2 (retinal homeobox gene 2): (increased occurrence) WT + MO2-rx2 + MO3-rx2 ZDB-PUB-090217-31
- smc3 (structural maintenance of chromosomes 3): (increased occurrence) AB + MO1-smc3 ZDB-PUB-061108-9
- smo (smoothened, frizzled class receptor): (increased process quality) smo<hi229Tg> ZDB-PUB-010814-7; (increased process quality) smo<hi1640Tg> ZDB-PUB-010814-7
- sox17 (SRY-box transcription factor 17): (increased occurrence) WT + MO2-sox17 ZDB-PUB-101011-54
- szl (sizzled): (increased occurrence) szl<tz209/tz209> ZDB-PUB-970210-8; (increased occurrence) szl<tm305/tm305> ZDB-PUB-970210-8
- vgll2a (vestigial-like family member 2a): (increased occurrence) WT + MO2-vgll2a ZDB-PUB-110713-55

Further genes annotated to more specific terms (190):
pes1, ptpn6, pdcd2, cox5ab, bco2l, rps29, col15a1b, coq6, birc5b, chm, cox5aa, gnl2, rpl11, emx3, cenpw, gmnn, eftud2, ambra1a, phf8, pou5f3, acd, htt, rps14, fabp3, ezh2,
trappc6b, apln, ddx18, tiprl, snx7, nolc1, klf9, plk1, sfpq, ppm1kb, myo5b, hmgb1a, ntn1a, vps11, grinab, polr1b, adarb1a, ache, kita, cebpa, surf1, rps7, cdk5rap3, mettl3, ctbp2a,
foxo3a, kitlga, wdr43, cep164, aoi, sec13, gdf6a, bdnf, prmt8b, sad, tnfrsf1b, coil, ift80, top2a, cdkn1a, cerkl, ctns, snapc4, rela, ssw, esr2a, mpi, igf2a, fis1, auts2a,
fgf8a, syngap1b, rnu12, guw, mecp2, enosf1, ddc, trim69, clu, cdh2, wtap, msrb3, ptpn11a, toporsa, badb, prdx3, birc5a, tp53, hipk2, cops6, prmt6, mir25, draxina, tuba1a, smarcal1,
etfdh, ntn4, cdipt, mcm5, adtrp1, dhx8, nsfa, nr3c1, epcam, syf2, dre-mir-26b, rp2, sil1, yju2, rps19, lgi1a, trappc11, mmd, epas1b, optn, dhfr, gnl3, pi4kaa, gbx2, wnt8a,
tert, gria2a, sirt1, fzd8a, bcl2l1, cln3, kera, gper1, ncor2, csrnp1b, akt2, polr1a, asah1b, pax2a, nup107, plrg1, yug, rhs, ocrl, atp6ap1b, bicdl1, foxe1, pax5, pink1, ambra1b,
foxl1, ncor1, shank3a, eif3i, disc1, slc16a2, pin1, lrrk2, dnmt1, leo1, sae1, banp, yap1, scrt2, arl6ip1, mdm2, mir125b-1, prl, nipblb, spop, phf21ab, tgfb3, etv5a, anh, sema4d,
pigu, igf2b, plk4, gtpbp3, gak, hax1, mlh1, tbx5a, esco2, sox32, sf3b1, mob1a, atp6v0d1, lama2, aspm
